Organism: Homo sapiens
Source: CellMarker 2.0
Tissue: Peripheral blood
Condition: normal

Marker genes (2):
- CD38 (CD38 molecule): experiment (PMID 30879065)
- HLA-DR: experiment (PMID 30879065)

Cell type: Activated peripheral helper T cell, Peripheral blood
Papers: Expanded circulating peripheral helper T cells in systemic lupus erythematosus: association with disease activity and B cell differentiation. Rheumatology (Oxford, England) 2019 (PMID 30879065)
